Organism: Drosophila melanogaster
Source: GTRD 18.06
Method: at least one ChIP-seq meta-cluster of the factor in the promoter, -1000 to +100 bp from the transcription start site

Bound genes (76):
Ac13E, Adk2, asRNA:CR44512, asRNA:CR45928, asRNA:CR46005, bbg, bves, CG10237, CG11357, CG13101, CG13501, CG13921, CG14100, CG14968, CG15628, CG17726, CG18622, CG2930, CG32115, CG32243, CG3437, CG3552, CG4586, CG4829, CG5535,
CHMP2B, Chro, cpo, Drip, eIF2Bbeta, eIF6, FBgn0028336, FBgn0260441, Hexo2, Hsp27, jp, Kal1, l(1)G0320, lncRNA:CR31840, lncRNA:CR42657, lncRNA:CR42794, lncRNA:CR43287, lncRNA:CR44651, lncRNA:CR44895, magu, MFS10, Mgstl, mir-9378, Msp300, ND-ASHI,
nebu, nej, Obp99b, osp, out, ph-p, Ptp36E, rdgC, Rdh1, RpL17, RpS28b, sea, Setd3, snoRNA:Me28S-A774a, snoRNA:Me28S-A774b, snoRNA:Psi28S-1232, sp3, Ssl1, Stt3A, stv, Syx4, Tcs5, Toll-7, Tsp5D, Ugalt,
yin

Factor: org-1 (optomotor-blind-related-gene-1)
